Startle-induced seizure
Homo sapiens, Human Phenotype Ontology gene annotations

Startle-induced seizures are triggered by multiple and non-specific stimuli (auditory, somatosensory, and rarely visual) and are characterized by their sudden unexpected nature. Sudden noise rather than pure sound is the most effective acoustic stimulus.

Identifier: HP:0020214
Parent terms: is a Reflex seizure

Genes with this phenotype in their diseases (3):
- TUBA1A (tubulin alpha 1a): Tubulinopathy-associated dysgyria (ORPHA:467166, occasional)
- TUBB3 (tubulin beta 3 class III): Tubulinopathy-associated dysgyria (ORPHA:467166, occasional)
- TUBB2B (tubulin beta 2B class IIb): Tubulinopathy-associated dysgyria (ORPHA:467166, occasional)
